cohesin complex
Caenorhabditis elegans, Gene Ontology annotations

A protein complex that is required for sister chromatid cohesion in eukaryotes. The cohesin complex forms a molecular ring complex, and is composed of structural maintenance of chromosomes (SMC) and kleisin proteins. For example, in yeast, the complex is composed of the SMC proteins Smc1p and Smc3p, and the kleisin protein Scc1p. In vertebrates, the complex is composed of the SMC1 (SMC1A or SMC1B) and SMC3 heterodimer attached via their hinge domains to a kleisin (RAD21, REC8 or RAD21L) which links them, and one STAG protein (STAG1, STAG2 or STAG3).

Identifier: GO:0008278
Synonyms: SMC/kleisin ring complex
Parent terms: is a protein-containing complex; part of chromosome
Child terms with annotated genes: mitotic cohesin complex (1); meiotic cohesin complex (1)
Aspect: cellular component
Evidence codes: IBA biological aspect of ancestor; IDA direct assay; IEA electronic annotation; IPI physical interaction; ISS sequence or structural similarity

Genes annotated directly (7):
- coh-1 (Rad21/Rec8-like protein C-terminal eukaryotic domain-containing protein;Rad21_Rec8 domain-containing protein): part of, IEA; IBA
- him-1 (Structural maintenance of chromosomes protein 1): part of, IPI with scc-1, scc-3, smc-3 PMID:12827206; IEA; IBA; ISS PMID:12827206
- rec-8 (Meiotic recombination protein rec-8): part of, IEA
- scc-1 (Sister chromatid cohesion protein 1): part of, IPI with him-1, scc-3, smc-3 PMID:12827206; IEA; IBA
- scc-3 (Cohesin subunit scc-3): part of, IPI with him-1, scc-1, smc-3 PMID:12827206; IBA
- smc-3 (Structural maintenance of chromosomes protein 3): part of, IPI with him-1, scc-1, scc-3 PMID:12827206; IDA PMID:15557118
- smcl-1 (Structural maintenance of chromosomes-like protein 1): part of, IBA
